# OTX2 (orthodenticle homeobox 2)

Organism: Homo sapiens
Source: ChEA3 tissue library, lung
Content: genes co-expressed with the factor in samples of this tissue

Co-expressed genes (300):
NEUROG1 NEFM PHOX2B PDC TLX2 DCT NPS PLPPR5 IMPG2 ATOH7 ASS1P11 RBP3 MYH6 UBTFL2 INSM2 AMER2 RTN1 EPHA8 AGL MAB21L1 CAMKV RP11-846F4.14 RHBDL3 SYP CCDC177
GNB3 ATP1A3 RXRG SLC38A5 BARHL2 ARHGAP36 CDHR1 RNASEH1P1 POU3F4 PLA2G12B CTD-2012B7.1 MMD2 GPR62 MYOD1 CACNA1F NSG2 HPCA CACNG5 NTN3 EYA2 CRABP1 CHRND PHF21B MAGEA11 LACTBL1
RIMS4 AC096949.1 RP11-366M4.14 SOD1P3 PPP1R17 DNMT3L UBTFL1 JPH4 CCDC144NL MYC KNOP1P5 SNTB1 DACH2 CITED1 CABP2 UBTFL7 PAGE1 ZDHHC22 CDH22 CBLN1 OTOP3 CELF3 BLMH VAT1L IGSF11
AC243790.1 SLC35F4 PPM1E PCBP4 SCRT1 EGFLAM NCAN BEND4 NEFH GUCY2D INHBC RP11-261B23.1 NALF2 NEFL LHX3 EFS TLCD3B BEX1 DBH CNTFR LMO1 HOXD13 OIT3 ESRRG SSBP3
AC254952.1 HNRNPA1 RXFP3 ELSPBP1 ISL2 ELAVL4 RPSAP53 NUDT11 GAGE12C GAGE12D INHBE NKX2-4 UNC13A SLIT1 WASF3 STMN1 SPSB4 CCDC92B CACNA1B SULT4A1 TAFA4 ANKRD13B RP11-344E13.1 HTR6 CCT7P2
DQX1 LRFN1 KIRREL2 SCG3 TULP1 ENO1P4 AIPL1 TUBB TUBB2B DUSP9 DCAF12L1 DLL3 GAP43 KCNC1 SCML2 DDN CKMT1B ZBTB12 TAL2 STMN2 CBX2 UTS2R NHLH1 XKR7 SRL
ATP2B3 DLK1 PYY XPO4 CPLX1 PARP1 CERS1 GJA10 NEUROD6 OLIG2 UBTFL6 SLC6A15 SH3GL2 GS1-304P7.1 DISP3 CHERP PLPPR4 FBLL1 PODXL2 GDF1 SMC1A GABRQ CARMIL3 CRB2 KLHL23
RBFOX1 SALL1 BTBD17 NEPNP GS1-304P7.2 AC009336.19 SYN2 LHX4 ADCYAP1R1 FOXD4L1 TMEFF1 CRMP1 MEX3A ASIC1 BSN HMGB3P10 NSG1 RRP1B SCAMP5 CADPS C1QTNF4 NCBP2 EFNB3 DACH1 CENPV
FBXO10 PELI2 SLC7A3 GDAP1L1 ARR3 SLC26A10P THSD7B GNAO1 PCARE KIF5A KDM1A HELT PABPN1 E2F3 IPO7P1 UGT3A2 IGSF21 MAST1 ADCY1 KIAA1755 SPTBN4 PEX5L RCOR2 DHX9 HNRNPR
LRFN2 RNGTTP1 ADGRB2 CBS KRT28 LOC102724560 PDHA1 TMSB15A SLC22A17 CDK8 NXPH4 VCX RNASEH1P2 OR2H5P RD3 RP11-810K23.9 RGS9BP ZNF285BP GRIK3 SNRPEP6 ASPDH PHYHIPL TMEM97 INSM1 RP4-612B18.3
KCNH4 REC8 HMGN5 MPP2 SLC22A8 DLG4 NME1-NME2 ANK1 CHRNA1 XPO5 CDH24 ANP32A KCNK9 COL2A1 DLX5 HES6 UBE2SP2 BCOR ELOVL2 AC017104.4 LRIT3 PCDH19 HTATSF1 HRH3 SMAD9
FBXO5 HNRNPA3 ADGRL1 GPRIN1 EPHA6 AP002530.2 NEUROD1 TUB CYP4F27P RBP1 GRM2 CKMT1A LHX2 MSX2 LHFPL4 MREGP1 TMEM198 NUDT10 MARCKSL1 RP4-597N16.1 TFAP2B CHRFAM7A CDC25A AMER1 CHRNB2
